Organism: Homo sapiens
Source: Harmonizome dataset GeneSigDB Published Gene Signatures
Set type: PubMedID
Association: gene-PubMedID associations by PubMedID of publication reporting gene signature
Measurement: association by data aggregation

Genes (15):
IGFBP4 DDX18 MMP1 NOTCH4 IL1RAP FOXN3 MAP3K5 KHSRP ZFP36L1 MET PHB1 TNR SP100 CDK13 MAP2K6

Set: 15517866-Table5
Study: PMID:15517866
Link: http://genesigdb.org/genesigdb/signaturedetail.jsp?signatureId=15517866-Table5
